CTCF_MCF-7_hg19_5 (part 2 of 3)
Homo sapiens, Harmonizome dataset ENCODE Transcription Factor Binding Site Profiles

Set type: transcription factor binding site profile
Association: gene-transcription factor binding site profile associations by binding of transcription factor near transcription start site of gene in cell line
Measurement: transcription factor DNA-binding by ChIP-seq

Genes, continued:
POFUT1, MCOLN2, SLC47A2, MPC1, NSFL1C, MISO1, TGFBR2, ARHGAP19-SLIT1, HNRNPH1, LOC440700, RPS17, RNMT, MTSS1, C7orf25, TMEM121B, WDR88, C8orf34, DCUN1D2, PPP1R21, C22orf31, RAB1A, FANCA, HAPLN3, SOFU1, NR2C1,
TSC2, CMTM8, NUMB, HPX, ZFAND5, LOC284632, ANKRD18A, P2RY1, SAMD10, RAB5IF, PIGV, ERCC5, PCDHB12, SOX4, NR2F1, LDLRAD4, DNLZ, USP38, ADCK1, SLC35F5, HMCN1, MYH7B, RIMS3, DBIL5P, MRPL42,
ABHD14A-ACY1, EPHX1, NKD2, PRMT3, CHEK2, GTF2H2C_2, MIR1915, LRRC4C, SDF2L1, RUSC1-AS1, CPNE4, FZD7, RPAP3, PRICKLE1, PRRT4, STAU1, POPDC1, PIRT, SDK1, MRGPRF, SLC30A4, GOLM2, NKIRAS1, SMURF1, FLNB,
VPS35, PHLDA2, PABPC1, EFEMP1, PPP1R26, IFT25, KLF5, RNF125, KDM5C, H2AC19, CCRL2, TMCO4, KLF2, RPRM, IST1, ACER3, RETREG2, MIR4472-2, SCN3A, CRIP1, THAP11, LOC100507600, GYG1, NT5C3A, SAA1,
RABAC1, RAD52, SLC30A1, MYO9A, TAF13, ZBTB6, FGFR4, POLR2J4, C1S, DCLRE1B, NME4, SHC4, LDHD, MARCKSL1, PARP14, LGALS9C, GPD2, GSTM3, DHRS4-AS1, H2BC9, SMPX, TNNI2, API5, KDM1A, SDHAP3,
AGRN, PLEKHM1P1, NMU, MATN2, BCAT2, ARAP1, RASGEF1A, MYLIP, TBC1D1, ACBD6, SERF2, DCLK3, NOG, ID4, FBXL5, USP53, PCSK7, AP1B1P1, UTP6, CNIH1, WWOX, CD300LG, IL6, EPB41L4A, CLN8,
TRAPPC2, MEGF8, THEM6, MIR1245A, LHFPL2, NDUFAB1, MLH3, PIP4P2, YIPF5, LINC01011, LOX, MIR153-1, PPP1R3C, HPGD, EPHA2, ARHGEF26-AS1, USH1G, FLJ45513, MIF, CIC, MIR3654, CCL20, RIMS4, KRTCAP2, TMPO,
H3C2, NSUN5P1, LOC100499484, PPP3R1, DNER, RGS6, TERF2, BAHD1, RNF7, MARCHF8, DECR1, MIR4664, MIR323B, CTSL, NKX2-5, OPCML, SARAF, ZNF417, BLOC1S3, ORC1, ALDH3A2, ADGRB2, FIGNL1, PGCKA1, THRA,
ARHGAP22, SEC24D, LYRM9, TPI1, CCDC112, ANXA11, ZNF462, RBM4B, TNFRSF10A-DT, GTF2H2B, HACL2, LOC648987, RTP3, FTSJ1, CUTA, SH2D4B, B3GALNT2, SH3RF3, AP3M2, SCO2, NDST3, ADAM12, IMPA2, B4GALNT1, WDR25,
SURF4, SMCO4, H4C2, SNORD50B, CCDC144NL, EIF2AK3, TSLIG3B, KBTBD3, ADSS1, PABPC4, DGCR6, CFAP74, POFUT3, LRRC58, ZNF302, DUSP18, CDC73, CCR1, SRRM3, NFU1, STPG2, UBQLN4, PHC1, SH3BP5L, BRS3,
CSK, WRNIP1, IL19, ZFP36L1, POU6F1, ANGPTL5, SLC29A3, KRTAP10-1, PDXK, UQCRH, RAB2B, RPL24, CLSTN1, MAPT, NSMAF, CPS1-IT1, MIR148B, CYB561D1, TIGD3, NOS1AP, DCDC1, TOLLIP, CHRM1, ARAF, ADAMTSL4,
RASAL1, NPC2, CSTF2, BORCS5, SNORA56, GPHA2, SRSF7, CRACR2A, CCL1, DSTYK, JMJD8, MIR1247, FAM106A, HTR5A, LOC729609, SVIL, PPIB, CYP2U1, COMMD8, RSBN1, GEMIN6, AIPL1, TLL2, TNNT3, CARNMT1,
NMB, EPPIN, NUP210P1, LCLAT1, TASOR2, EYA3, THEM4, ZNF224, ACOT7, CRLF3, C2orf72, ZNF503-AS1, SACK1B, ECHDC2, PALM2AKAP2, PCDHB16, GLIPR1L2, PPP1CA, TRAPPC14, YPEL5, TFAP2C, HEATR3, NPBWR1, RPS5, RAI1,
SOAT1, YME1L1, MIR3130-1, IPO9, LOC154449, SNORA71E, MCEMP1, GALNT4, INPP4B, SNORD1C, OMA1, FBXO16, CFAP58, RALGDS, PCDHB6, E2F2, LOC729970, MITF, PSMF1, ANOS1, TBKBP1, MIR449A, MIR3614, ODAD1, CSNK1A1,
IARS1, MRPL46, ISCA2, NSMCE1, B4GALT4, RPP30, CPS1, RPS19BP1, ARMC5, C9orf50, HCRT, RHEB, SLC1A4, PRSS23, LEPROT, COX11, PAGR1, COX7B, SLC25A38, GPR108, SLC35F2, CPNE3, BOLA2, PRKAR2B, TMOD1,
MERTK, GOT1L1, PRICKLE3, METRN, MEGF10, PACS1, PARPBP, KHDC1, TOPORS, SAXO2, BPI, SPTSSB, TJP2, GGT8P, MAPKAPK3, RPL23A, PPP5C, IFNG, IFNB1, LDHC, SMAGP, MUTYH, LRP4, MIR3190, LMOD1,
MNAT1, SNX11, MRPL34, NUDT19, FSIP2, ZNF702P, FBXL8, MIR130A, STOX1, TSPYL1, CRABP2, MAPK14, FUT9, ST8SIA4, RIF1, KLRG2, ISOC1, MIR4712, GGT7, FBN3, MPLKIP, RAB9B, EIF1AD, DUSP22, ASNS,
CFAP210, GDPD5, OXCT2, TNS3, ARSG, PATZ1, HOXA10-HOXA9, CCDC92, CILK1, GSTP1, MACIR, CYCSP52, EYA2, MIR3155B, SLC9A5, ZC3H12C, WDR87, HDAC3, CORO2B, ELOVL7, GSTO1, UBXN2B, NUDT15, DSC2, ARMCX6,
DUSP23, NR6A1, MIR3613, SRPK2, ZNF841, SLC17A5, AP3M1, EFCAB10, CCR5, DKKL1, DGKH, PSCA, TMEM102, FADS1, CLIC6, DPH2, MIR4649, MIR3201, RPL9, HSD17B7, ACAA1, RFFL, ULBP3, PELI1, TBC1D24,
PRICKLE4, SFN, CCZ1, CDK17, TGFBRAP1, MIR4253, NSA2, ARSK, FAM174B, CALB2, STC1, ENTPD6, EPB41L5, TNPO1, USP1, KIAA1217, PDSS2, ARFRP1, NSUN4, TNIP2, APOL1, SMPDL3B, EIF2B5, ZNF205, PFKFB2,
PTPRE, MBD2, NABP2, ZBTB4, RRAD, RTL8B, ATP6V1G2, SNX29P1, BARX2, CD274, MACROH2A2, PEBP1, DET1, TIGD2, SIRT5, PLEKHG2, NANOS2, PABIR1, GATAD2A, SEPHS1, B9D1, XDH, KDM6B, BCAP31, FAM216A,
SLC46A3, WDR5, POLR3H, PAX5, KPNA6, RUBCNL, KANK1, POLR2B, CXCR4, ISLR2, BTBD7, TLCD3B, NOTCH2, LOC284294, SYMPK, NPHS1, CD55, LOC613038, TIFA, RBM12B-AS1, SLC38A11, ABHD12, CDK5, CD27, MIR567,
GUCY1B1, RBCK1, LINC00421, ATM, SLC25A15, ALDH5A1, ASNSD1, ARTN, DNAJC11, CASP9, ZNF460, WAS, SIKE1, PKP2, TIAM1, SH3KBP1, TMEM268, OLFML3, THOC2, VPS33B, BICDL1, MIR33B, SGTA, RUBCN, KRABD5,
CFLAR-AS1, LENG9, SEMA4C, UFD1, EML3, ZNF250, MRPS2, ITFG2, USP21, LINC00272, MAVS, SLC43A2, DUSP1, CHMP4C, CCNF, H2AZ2, WSCD2, RGPD8, GALNT14, C19orf44, IFT172, EHD1, SNORD35A, CCDC144BP, CKB,
SCN2A, NAA38, PARP3, RALB, ABHD14B, SGO2, TUBA1B, FDPS, FOXA1, TMEM50A, SNORD34, SNORD4A, AASDHPPT, SNORD8, CD164, PUS7L, LOC100128076, LRRFIP2, HR, MAPK1IP1L, EDN2, KCND2, ATMIN, BACE2, SRPK3,
UGT1A3, WHAMMP2, SYN3, TAFA5, PARD3, FAAH2, GGTLC2, NCALD, YAF2, INPP5A, DMTN, NDUFB9, ANXA2P2, AKT1, C16orf86, SLC35B4, ZNF337, PARM1, RUFY4, PRDX5, PSMD8, GPR27, MAP3K3, ETV2, SPIN1,
CXCR5, TXNDC9, ITGB2, IMP3, NR1H3, EHBP1L1, CRIPT, SLC39A10, TRMT112, HMGCLL1, ERP27, PDE4A, FMN1, DPYSL5, DDTL, SEPTIN2, ZNF839, RABEP2, SLC4A10, MAGI3, SBDSP1, ABCA17P, PRDM1, BRAF, PDLIM2,
CNDP2, CHCHD10, SMCP, DENND2C, RICTOR, KLHL30, SNX19, PHKA1, QPCT, FAM86C2P, PCDHA3, SARS2, SPRING1, GTF2IRD2B, B4GALT7, RIOX2, BMP4, RSPH10B2, RTTN, EIF4EBP1, NCKIPSD, TESK1, PCID2, MEIOC, MIR184,
SNRPF, LRAT, TMEM229B, USP25, CABCOCO1, ALOX15, LRFN3, PHIP, PRKAB2, DOK2, TNS1, ABR, P2RY11, LOC284950, TMEM219, GAK, MIR365A, SNX13, BLVRB, MRPL1, SUGCT, TIPARP, ERO1B, MIR4724, AQP11,
CRYBA1, NPTN, FARP1, MYCNOS, COX6A1, CREB1, CELF1, TRIR, ZNF607, SMTN, AAAS, HCST, BMPR1B, TBC1D15, MIR4782, MAZ, H2AC25, MIR1908, IL27, ZNF527, MIR4714, MTARC1, MIR937, YY1, MIR1538,
BTG1, DDX1, TRAPPC11, IRX2-DT, NFIL3, LIAS, DCXR, SH2D3A, UBAC2-AS1, COPZ1, RWDD3, PLXDC1, PARD3B, PSG9, MIR526A1, VN1R2, CHD2, STOML1, SAMD3, GHR, GCHFR, CD1B, CCNT2, RDH5, SAMD11,
SLC19A1, CAND1, ZNF788P, SGSM3, PRMT7, PCYT2, SEPTIN9, SH3PXD2A, MIR548W, TEAD2, VANGL1, BMS1P1, TCHP, FNDC3A, CD81, CSNK1G1, NFASC, YIPF6, SERTAD2, EVPL, FLJ36777, GYS1, METTL17, RAB39B, SLC25A24,
MIR636, GLIPR2, PKNOX2, CSF3, KIAA1191, FDXACB1, RPS21, PPP2CA, LURAP1L, PARK7, RAVER1, CENPB, PRDX6, NTMT1, WDR18, RRAGB, USPL1, CTNND2, GDPD3, ZC3H8, CEACAM6, ANKAR, MAGEL2, EPB41L4B, DNAJB14,
FAM161B, EXPH5, RFX3, FOXC1, SEMA5A, VIT, DNMBP, SFR1, DACT3, HOXC5, ANKLE1, PSMA3-AS1, RAD51D, SGPL1, DNAAF2, LINC03103, PRKACB, RUNX1T1, CDCA7L, CATSPERD, BCL11B, SLC27A4, ISM2, ANKRD53, CTPS1,
CYP2R1, SALL4, NSUN6, PTGS2, HNRNPH3, PARS2, TMPRSS9, SCRIB, PHF24, PTCD2, CBX7, MARCHF2, BGN, TRIM47, NIPBL, AGFG1, HIBCH, CMIP, PRICKLE2, DDX60, ZNF256, RSL24D1, MGC16025, CASTOR1, TSPYL6,
NRBP1, AMER3, ZBTB47, LOC642361, RHOG, WNT5A, BNIP2, COL21A1, SUN5, ARSA, CDC14B, NUDT22, APOM, PNKD, GNRHR2, CDC42SE2, SNX25, GPR137C, CNOT8, SNORD115-47, THSD1P1, FLNA, FBXO4, VDR, GTF2F2,
CCDC144CP, CDC7, PITPNA, MIR124-3, EIF3F, CRBN, EIF4A3, CD8A, SECISBP2L, SSTR5, SURF1, MIR155HG, MIR1237, ZXDB, SLC25A1, SCARNA2, SCRN2, SHC1, SLX1A-SULT1A3, GTSE1-DT, AIP, GDAP1L1, NONO, ICE2, ABHD1,
HCRTR2, MIR3615, EXOG, NFE2, PRKAR1A, ZNF594, FBLIM1, GMPS, SUFU, UQCC2, PSTK, RNF216, CST5, TP53BP1, MIR1181, FYN, OLFML2B, PRLHR, UPK2, PLPP5, SPI1, SLC4A2, PFDN4, ANKRD20A3P, RIN2,
ZNF23, CHCT1, NFATC4, NCOA5, STK17B, TEX55, RAB33B, MARCHF7, SPATA20, GNAS-AS1, FABP5, MAT2B, MTHFS, NOMO2, PRR5, MPC2, H2AC8, DUSP4, SLC25A4, SCN5A, CNTNAP4, CRY2, AARD, ZBTB26, GATAD1,
ATRNL1, ANO1, MIR3158-2, MLNR, BMPR1A, PAH, ISG20L2, SFXN2, RNF141, TRAPPC12, TMEM169, LPGAT1, F11R, SEC31B, PADI6, PPY, SENP5, LSG1, SNORA14A, PIP5K1B, IDI1, NUGGC, SNORA50C, HDAC10, UBE2G2,
CEBPB, STK3, NFATC2, INSYN2B, C11orf24, C2orf42, FAM66D, TINCR, ALPL, FAM156A, TMEM191C, LYSMD3, STXBP4, CDX1, SPATA6L, CYP26A1, MGA, CEMIP2, SLC38A10, TRAF4, NFKB2, ZFYVE1, SNORA71D, PLEKHG1, OR51I1,
FUCA1, DNASE1, AJAP1, MOV10, PRSS35, WBP4, RPS25, PLPP6, ADCY1, EEF1G, TUBE1, MIR320B1, UBE2R2, PPP1R9B, RAB6A, SRD5A1, FKBP7, ATF4, MIR3197, BTBD17, ZBTB21, LOC148709, PEG10, NLE1, NME9,
AVPR1B, LINC03033, NOL3, STAG3L4, LOC153684, ANKRD6, LOC100287944, DAPK2, BCL11A, GTF2H2, MEX3B, PCDH7, TMEFF1, FDX1, DUSP13B, ICA1L, HSBP1L1, TNK1, HTR7P1, AFDN, NDUFB10, HES3, TMT1B, RASSF5, HSD17B11,
GPN3, APOA5, CEP57L1, AKR1C4, IDH1, MIR548Q, NGFR, B3GALT4, LRRC71, TMEM234, LRRC59, UBE2D4, CTNNBL1, TMEM250, MCC, AP1G2, ROBO2, MYCL, FRAS1, MRGBP, TMEM259, SLC33A2, LINC00254, NDUFA13, CCDC38,
TLR5, CYTH3, COQ2, RILP, PCGF2, USP46, INIP, RNU12, SPACDR, MN1, PARG, TMEM134, CXorf66, PAWR, EIF3H, APOO, RP9, ARHGEF26, ATL1, PCDHA13, EPOP, TEX19, IPO8, CECR3, RBM24,
PTPRJ, LOC648691, TTF1, UST, IL20, UBE2J1, MYO5A, NDST2, CARINH, SLIRP-OT1, LINC00593, SDHC, LOC100506368, PIPOX, MIR425, RHCG, PLXDC2, PIGW, GMFB, MAPK11, TFAP4, RCC2, ATP1A1, SF3A2, ETV1,
MSRB3, LOC100505622, MINDY3, STEAP1, DZIP3, ZNF621, ODAD3, CRYGB, MIR3185, TYRO3, LATS2, CDC42EP2, PNMT, MROH1, ARK2N, LEPR, ROPN1, MTERF1, CBR4, COX14, DNAAF1, NIPSNAP2, P2RY2, PSG5, TBC1D14,
MMP17, ATG16L2, ZMYM3, SNORA17A, TRIP4, FAM193B, JKAMP, DYNC1LI2, KRTAP1-1, ECEL1, ZNF22, WDR70, MRPL13, NRG2, RARS1, ANKFY1, TMEM184A, GJA1, KRT15, E4F1, IBA57, H3C1, RANBP17, MIR20A, METTL2A,
ZNF433, GPR157, PROKR1, CBX2, LRP1, HPCAL1, TMEM179B, CLDN4, SSBP1, CMC2, OC90, NOCT, MECR, CHSY3, TM2D3, CDADC1, MIR4488, RBPJL, SLC25A30, CALCR, SRF, LOC440600, DPY19L2P3, BRAP, AURKB,
ALG13, TM4SF18, PKN1, SLC5A5, ARFGAP2, RPS27L, IFFO2, SNAR-A8, LRRTM3, CDCA4, PIK3IP1, SLC66A3, ARL2-SNX15, PRR14, FGF19, PLOD2, FAM131C, DNAI4, TOM1, LOC143188, IVNS1ABP, SELENOS, TNFAIP1, ABHD17C, SLC38A8,
IFNL2, SORL1, ADGRG6, PLCB2, LINC00526, NKX2-1, GPRASP3, CXCL2, RETREG3, MTHFD1L, BCLAF1, ADAMTS8, PNP, ARL5C, NAA15, ZCCHC17, TRABD2A, CSMD3, ZNF180, SESN1, CDC42BPG, UBE2Q1, CCDC90B, H6PD, ZNF525,
DCLK2, HAPLN1, H2BC14, CPLANE2, ACBD5, MED23, SUN1, CTAG1A, SEC24B-AS1, MORN3, SAV1, PCDH8, MIR18A, ACTR1A, DCUN1D4, SLC26A5, ZNF613, MYRF, ZNF487, TBC1D23, METTL2B, CYRIB, NT5DC3, CDC25B, NCKAP1,
CYB5A, PPP3CA-DT, KLF8, ARL4A, SCAND1, MTERF2, AKAP8L, SMARCA1, FLRT2, ARMH1, PDLIM7, AR, IGFBP5, RFESD, NECTIN2, SIRT4, EEF2, LOC643339, VPS29, RPS6KC1, CFAP410, ANKRD13B, SRM, GPSM2, BCAS4,
TM4SF20, SLC39A8, HERPUD2, ANGPT1, PHLDA1, M6PR, SHISA9, GUK1, ZNF490, MIR4672, CALHM5, USP2, TRIM29, MIR4781, IFT38, CCDC85B, SUPT7L, SPATA2, GALNT16, SNORD36C, NOTUM, WDR31, LZTR1, UCK1, CPLANE1,
HDGFL3, ARMCX5, MED4, ATG3, TMEM53, MTHFD2, UNC5C, CNPPD1, RMI1, COXFA4L2, OAT, TLCD5, ISM1, GTF3A, EML1, ADAM32, PCDHGB2, ZNF488, BDNF-AS, LOC253044, SLC25A21, GALNT11, NOAZFP, ATXN1, LINC00160,
TRAPPC8, PCLAF, SUCO, OSBPL10, ZNF219, CD14, TPD52, ITM2B, YJU2, CELF3, GJD3, HES5, NFATC3, MFHAS1, ACP2, PARP12, MCTP1, NCBP3, LOC100132356, INTS10, TMEM14C, ZPBP, DKK2, ATXN2L, CFAP126,
AFP, BPHL, PPM1D, SEH1L, ZBED11, SNORD60, MIR145, C1orf174, ABITRAM, TOB1, PPL, EHD2, LOC100128239, MLEC, IRGQ, LOC100288069, IL27RA, VIPAS39, HSD3B7, SNAR-A11, FAM229B, BICD1, ATOSA, MRPS34, MIR4743,
RUNX1, ZNF670, POLM, MIR4645, SLC60A2, PLA2G12A, CPNE5, CLEC11A, CLN6, TMEM175, TINF2, HADHA, ESR2, ITLN1, NRTN, FAM78B, GLIS2, TIPARP-AS1, SLC26A6, SCAF11, ING1, POLR3A, ENOPH1, TMEM165, TPX2,
PCDHA12, CNPY2, MKS1, SCAMP1, RHOF, BASP1, SAA2, JPH1, BBS12, KIFAP3, TALDO1, RBM17, ACY1, C6orf89, MRPL36, COL4A3, TVP23A, PHF7, DSC1, MYOZ2, CALB1, SLC9A7, MEPE, COQ10B, COX20,
NDUFB7, SELENON, TNFRSF11A, EDAR, DRC1, UGCG, ZBED3, TMEM263, RPL39L, SH3GL1, MIR7-2, TGFA, KIAA0232, PPP4R2, PBXIP1, E2F1, MAFA, APBB2, KNDC1, LIMD1, WDR6, MIR484, MIR9-1, RPS20, GLP2R,
DIPK2A, SPATA18, FLII, MIR4666A, ABCB7, SRP54, SUGT1P3, ATP6V0A4, SMARCD1, TFRC, COPS7A, OR2A25, MISP, TGFB1, TBX3, HPGDS, CD276, VPS13A, FICD, STPG1, MAP7, HACD1, SLC7A6, H3C3, ADAMTSL3,
SH3PXD2B, THADA, RBM26, OTUD3, ZBTB7B, IL1RAPL1, INKA1, SPEG, ART4, RPLP2, CITED2, PDCD11, ZXDC, MIR200C, BAZ2A, VTI1B, TRIM13, C5orf15, WWC2-AS2, TBC1D7, FMC1, GTPBP4, ZC3H7A, IDS, FA2H,
TRAPPC3, EMC4, SRBD1, TOB2P1, CCR10, RHOV, MAN2A2, MIR29A, CNR1, U2AF1, GNPDA2, TTC7B, H3C7, MIR3199-1, OMP, CHCHD5, MRI1, FAM53B, CC2D1B, MIR4633, NCOA7, CDC20, XKR8, NTAN1, METTL21A,
NTRK1, PDE3B, MFSD11, MAN2C1, CPSF7, GRM8, GLI3, LYPD6, H2AC13, NUDT18, PRAC2, KEL, PLEKHA8, MBOAT1, BATF3, KIF4A, PIP5KL1, GINM1, HOOK2, SPAG8, SPINK2, EPHB6, KDM6A, ANKRD11, SLC46A1,
KCTD13, TRIM59, GON7, H2BC13, PLEKHB2, ZNF772, LRRC56, LCE1F, GDNF, MAP6D1, NEXMIF, SLC16A2, MST1P2, ECI1, APLN, ATP2C2, ADGRG3, HIF1AN, CCL27, VKORC1, EIF3CL, CHRND, EPAS1, MARS1, SYNRG,
MTFR1L, ZBTB37, TH, PROSER2, CITED4, TDRKH, TICAM2, CDC37L1, USP51, NEK8, SDK2, TAS2R60, ZBED6, SLIT3, SERPINB1, ZNF133, JPT2, CCSAP, CNNM2, PPOX, ZBBX, GHRLOS, UCK2, MRNIP, LRRC8A,
SUMF2, ZNF7, NKTR, LGI3, LOC284080, CNTNAP2, PRDM16, CTNNA3, QTRT1, KCNA7, SLC25A48, NIT1, NPAS3, CKAP2L, ARHGEF40, VPS54, LOC728084, DLL4, P2RY8, TRPC3, TOM1L2, NME2, OR2C3, NAA16, MRPS30,
RAB8B, EI24, PRKCG, LOC100507373, SERTAD3, FAM124A, NDUFB6, CIAO3, RSPH4A, SNRPC, CLDN1, GAS1, PPME1, AARSD1, CHPF, RABGEF1, POU2AF3, FAM223B, SYT8, CT45A1, ENDOD1, CHRNE, ADSL, PTPRT, PIGP,
ABTB3, RAB11FIP2, SFT2D3, BRINP3, RDH10, ADAMTS17, BCAR3, HOXA10, PHF2P1, H3C10, CXXC5, SEMA3E, LPA, PCDHB10, NCOA3, TM7SF3, EIF4EBP3, EFNB1, EIF2A, PPP1CB, ANKRD36B, IL1RAP, FAM219B, FAM163A, MRPS5,
SGCZ, COL23A1, PRXL2C, CTDNEP1, TBC1D8, PHOSPHO2, ADCY5, BEX5, SDC2, H2AZ1, MEIS1, SCGB2B3P, PRSS33, PLA2G10, CENPS-CORT, DEFB121, DYRK3, RALGAPA1, MBOAT7, DCTPP1, SELL, ZNF33B, UROD, SRP9, FAM50B,
MLLT11, TLR3, TEX26, DUT, GASK1B, PPP1R3E, DAAM2, DOCK3, ARID4B, MEF2D, MIR138-1, STK32C, RCAN2, FAM8A1, EFHD1, SLC16A5, MIR708, MDGA1, LINC00460, IFITM2, SSBP3, CYP51A1, NHLRC3, CAMKK2, PPP2R1A,
SRSF4, TPRA1, NEK7, CCDC124, ALG3, KIFC2, URB1, KCTD3, RAP1GAP, PRH1-PRR4, UBE2O, TRAM1, FOXS1, MTMR9, SHB, VGLL4, SHTN1, KCNAB2, PISD, PNPLA6, PTPN4, POU5F2, MIR152, KIT, ECHDC1,
PCDHA10, GBA1LP, LNPK, IRF8, CMAHP, NIPAL1, TMEM221, STN1, ITGA6, RNF43, ACBD4, OPA1, MYL9, C1QL3, UFSP2, HOXC8, NMRAL1, SLX1A, VAMP3, DGKE, HSD17B14, NDUFV1, ALMS1, ELMO3, FLOT2,
CLDN7, KIF26A, BRSK2, LCN8, TNFAIP3, STIP1, XPO5, ARRB2, RPL13, ADAMTS4, SCPEP1, SNORA6, PPM1F, DCTN2, FRK, BPGM, SYNPO2, SNHG32, MIR3618, DEFB123, SLC22A4, GOPC, FAM76A, ST6GAL1, ALK,
MYOM3, BRWD3, NPC1L1, SLTM, LCAT, SLC2A4RG, RPGR, ONECUT2, DAPK3, CLDN9, RNFT2, INSYN2A, ASB13, ZNF439, GSTZ1, IKBIP, CMTR2, GRAMD1C, CMSS1, SNAR-G1, HSPA1L, NPR3, PRAF2, THUMPD1, MELTF,
P3H4, DARS2, ANAPC5, NEK10, USP7, C14orf119, GABRP, RIMS1, DCTN1, ADAMTS9-AS2, SCAF8, NOPCHAP1, ARHGEF3, HPCA, COL12A1, MIR449C, POLD2, PLEKHA5, ABHD14A, GATM, ZNF416, ALKBH5, SYTL4, SLC2A4, PDE9A,
HAUS7, SLC4A8, ESS2, MIR668, SFTPA1, DMAC2L, GHITM, H4C3, WDR45, TSPAN1, GTF2I, LOC285626, MIR3678, ACAD11, OR11G2, MIR532, HMGN2, ORC4, TARBP2, SMIM3, ZGPAT, LINC02913, CEACAM5, SPO11, LOC391322,
KPTN, CHLSN, ESRP2, CRYBG1, MIR1260B, LCMT1, ANP32A-IT1, FBXO46, GFI1, SATL1, EGR1, KRI1, MRPS33, DENR, LOC284648, COX8C, PFDN2, PDE7A, TECPR1, GSG1L, NAV2-AS4, MREG, JCAD, PRPF4, MIR1226,
SELENOT, GATB, RHEBL1, SLFN5, UBE2H, ODR4, GFRA1, ARMH4, STAB2, NUDT1, NEURL2, CADM1, RFX7, PPIL1, PDS5B, AIMP2, TMEM60, NKD1, THSD7A, ASTN2, NAXD, COQ10A, LIPT1, UBXN1, DYSF,
FGF7, EPHB4, XPR1, C14orf132, LOC653486, THRB, TENT5A, TRADD, BLTP3A, GDPGP1, PLEKHA6, HCN1, INTS1, SNORD124, FOXF1, PRPS1, SLC39A1, MGC16275, STARD7, CDC26, ZMYND19, HYOU1, DNASE1L1, F10, EPHA4,
SPSB4, WASL, NEK5, FAM177A1, PODNL1, PAN3, SCARA5, ZBTB40, MAP3K8, CEP57, PHACTR4, MBD5, RRM2, CCN1, C1RL-AS1, HSPA4L, DYNLL2, LRRFIP1, LOC388242, UQCC4, TMEM256-PLSCR3, DAW1, CARD9, UPF1, RNASE1,
CCDC110, ANAPC10, C2orf69, MPZL2, CAV1, CHMP5, ARAP2, PRDM5, HLA-DRB6, CFD, SNCA, HIF1A, CDK14, UROC1, MEGF11, VWA2, SEC24B, H3C8, PDGFB, RBM43, GLOD5, ANKMY1, REXO1, ZNF485, PCTP,
ZNF114, OR4N2, AHSG, BIVM, KIF5B, NECAB2, SPC24, FRG1, ARL2BP, GLOD4, KCNIP2, GPC6, FOXP2, FRS2, FSD1L, FAM199X, SMAD1, ADRA2B, KAT6B, PRP4K, SNAR-E, ARHGEF12, NIFK, TTC31, ROM1,
KAT2B, CALR, PRMT2, CPVL, SLC2A1, ABCD2, RASAL2, FAM78A, MCHR1, FHIP1A, IMMT, HACE1, DIRC3, EIF2S3, ZNF700, ALKBH4, ZNF530, ABHD5, LSM11, LOC100507194, LOC283335, SMYD3, CREB5, MIR3925, ZNF616,
CHRNA7, RPL7L1, DOCK6, MKNK2, NPHP3-ACAD11, TATDN3, NUP37, CACYBP, PSG8, GLCE, FOXD1, SLC25A44, GABPB2, POMT2, INHBE, PDCD10, IFT46, JADE1, TSC22D4, UTP23, PRDX1, CENPL, ZNF511, SPICE1, PPM1H,
TULP2, ZNF14, LOC100630918, ZNF507, SRD5A3, CHST15, ILF2, PPP1R12A, LRRC41, CENPO, ENTPD7, NUDT17, PTBP3, PIGF, PITPNB, CIBAR1, CACNA1C, EEF1AKMT2, SPR, PIM2, REV1, UBIAD1, JUP, TEX14, CASP3,
TMEM106B, SLURP1, CCDC43, DPP8, MIR188, PYY2, RBM15B, ANO5, OR2L13, STEAP1B, UVSSA, CCDC148, FAM181B, PYROXD1, CMTM2, KCNH6, EPHA5, MIR17HG, OTUD4, SH2D5, BCL2L11, CRYM, RCOR1, RASL11A, MED20,
HNRNPLL, ASXL2, RAB4A, MT1F, MIR614, ENC1, PGBD2, MTFMT, HINT1, ADPGK, ASL, HIGD1C, MIR4763, H4C12, HSDL1, PI4K2B, FAM24B-CUZD1, UMODL1-AS1, IPO13, PGPEP1, PSMD6, PRADC1, ZSCAN20, SNX7, DRD1,
FYB2, MIR134, TRAPPC1, ANTXRL, TRAM2, SNAR-C4, BTBD18, AXIN2, PPBPP2, SUPT3H, KCNMB4, NECTIN1, BTN1A1, U2AF2, OSBPL7, ELFN2, ZNF781, LINC01963, CNNM3, OR2B11, MRPL39, LAMTOR5, EFNA4, HABP2, NT5DC1,
WDR82, MIR4540, AMIGO2, KL, CCDC85C, ZNF746, FGFBP3, PKP1, OTUD1, APMAP, ATP5MG, POGK, ITGB4, CD2BP2, MAIP1, BBS10, FBXO34, WDR3, MED17, DDX50, CCSER2, SNAI3, FAM221A, MIR759, P3H3,
PTS, ZNF174, SLIRP, MIR942, FAM171A1, CALCB, MMP10, IGSF6, PCDHB14, VRK2, SCG2, XIAP, CTNNB1, SPP1, TEKT2, CARMIL1, LOC100507501, SATB2, RTN3, AGBL3, TUFM, HSPA2, MGAT2, C5AR1, FGFR2,
ACVR1, C19orf81, SLC26A4, FTCDNL1, FKBP3, LENEP, TRPC4AP, DDX46, USF2, OCLN, AOX1, KCNQ1DN, FIBCD1, CENPN, EEF2K, BCL2, PFKP, ACIN1, RSAD2, RPS19, H3C11, PYCARD, KCNE1, PPRC1, MCM10,
LRRC8C-DT, ELAPOR1, TCF7, LIG4, KCTD20, C5orf34, AAMP, IFT22, PDGFC, ZNF383, FXYD3, POLR1B, TRAPPC6A, TMEM92, LOC200772, BICRA, PHLPP1, CPE, GNPTAB, SNORA7A, MLLT3, SNAR-A9, CDC42SE1, APOE, GAL3ST4,
RUVBL2, ARG2, SIRT1, DDX10, EML5, LBX2, ISCU, KDM2A, DCC, KGD4, ATP5MK, TMEM256, PLAGL1, SNAR-A12, HTR1E, NGDN, IL1RAPL2, MAP1LC3B, KCNN2, KIF20B, NOL7, ARHGAP26, ARID4A, USP12, ANO9,
JMJD1C, STRADB, NAGA, SGPP1, PMP22, LAMC3, TMEM50B, PROS1, MYBL1, FRA10AC1, SYT12, LOC100499194, SPOCK1, NPHP3-AS1, B3GAT2, DTNA, ZNF385D, RLF, USP43, NRXN2, GH2, VNN1, CENPV, BAD, GCLC,
ZNF491, NPY2R, POMT1, CERKL, RPGRIP1L, RPL26, TNFSF13B, MSH3, CIAO1, NUS1, TPH2, SNX16, GSDMB, LOC100499489, MYSM1, HDHD5, SETBP1, DHRS7, MAP4K2, MARK2, SLITRK2, INPP4A, SIX1, GOSR2, DDX42,
PPP6R2, PAIP1, DLK2, PPDPF, ANKRD44, MIR3665, STRBP, NOB1, DIAPH1, DHRS13, FZD1, ENPP1, LINC00466, LOC730102, PHTF2, SYT17, SLC4A1AP, YWHAG, NADK, EIF3I, SCMH1, TBC1D20, SIGLECL1, DSEL, RIPK4,
CLSTN2, MIR2278, MTG1, SKI, MIR129-1, KCNT1, INPP5D, CRPPA, NOC4L, SRSF8, ZBTB17, LYSET, ADORA2B, NLGN3, RPAP2, BATF2, MACROD2, TMED10, LINC00486, ANKH, CTCFL, TRAK2, JAML, SLC48A1, MT1DP,
DLL1, NIP7, PSG4, TRIM23, NT5C, ARMC12, MS4A6E, CXorf58, SLC25A10, CSTB, ZKSCAN7, HTR3A, FADS6, ITGA9, AANAT, SLC25A17, MIR1322, TTC19, FXR1, RMND5B, ALDH6A1, CYTH4, STK10, IRX3, APBA1,
PCNP, HEATR5A, MYOF, SNORD119, FOSL2, LOC93432, CCDC7, ST6GALNAC5, TMEM39A, RTL10, EBF2, TTC13, MRPL23, DDIAS, CASKIN2, RTL9, DEPDC1, CA2, DCLRE1C, ARRB1, ITGA10, HS3ST1, OCSTAMP, CSNK1G3, CDK5RAP3,
PCBP3, FAM3C, NOXA1, BRIX1, ABT1, RNF123, MIR1180, HSDL2, DEAF1, DIP2B, INTS7, CACNB2, DHRSX, SNORD96A, WDR97, CTNNA1, ATP8B2, LRRN1, INTS8, IKZF2, DOCK5, PSMG4, MELTF-AS1, DHX36, UBE2Z,
SNRNP40, SLC39A14, BIRC2, MYO1F, ESPL1, APRT, MIR203B, DNMT3B, TCAF1, MID1IP1, GSTA4, NUP153, MRPS12, PDIA6, APPL2, LOC344967, SLC6A10P, AGT, RHNO1, LOC100505795, WIF1, PCDHGA1, QSER1, ARFGEF1, PKN2,
RAPGEF3, SPATA31E1, GPATCH2, HSPA5, CNOT2, LRBA, LOC100129520, SNX33, ANP32B, DDX49, ZNF142, LYPD1, MIR3651, CFAP251, TSC22D2, HCN2, F13B, UBQLN1, LOC100128164, LRFN2, ZC3H12D, PCSK1N, AAK1, RPL32P3, TREX1,
FCHSD2, ZNF638, MARCHF3, LOC90784, KCNN4, RHOC, FANCF, MT1IP, GPCPD1, NOC3L, NUP210, POLDIP3, GEM, ZSCAN29, MIR4505, PTRHD1, GXYLT1, SIPA1L3, ZNF45, TMEM51-AS1, LOC100505666, NOP10, MIR3913-1, PRTG, FBXL19-AS1,
CD47, SLC23A3, TBCB, HNRNPA2B1, VIPR1, MED12L, TDRD7, KIF20A, COL1A1, MIR19A, DISP3, UFL1, CDC20B, MIR142, DUSP14, B3GALT6, NTF4, ACSS2, MLYCD, ZNF25, MAD2L2, SPG7, CTXN1, PRPF38B, LCE3A,
SYK, BTF3, ARPC1A, MALL, TMEM185A, GLRX2, SOCS3, FNDC3B, GPR156, TEN1, VPS35L, MFF, YTHDF1, SSRP1, POU2F3, KRTAP10-5, TEX264, ZCCHC8, MAFB, EPHA1, PRSS30P, RFK, TOMM40L, PAK6-AS1, GCLM
